Organism: Mus musculus
Source: Mouse Genome Informatics, Mammalian Phenotype annotations of single-gene genotypes

Genes whose perturbation gives this phenotype (2):
- Col1a1 (collagen, type I, alpha 1): Col1a1<M1Jrt>/Col1a1<+> PMID:26277094
- Smpd3 (sphingomyelin phosphodiesterase 3, neutral): Smpd3<fro>/Smpd3<fro> PMID:8456819

Further genes annotated to more specific terms (2):
Ano6, Tgfb2

Phenotype: abnormal olecranon morphology
any structural anomaly of the large bony prominence at the proximal end of the ulna which articulates with the olecranon fossa of the humerus and is palpable at the posterior aspect of the elbow; while the olecranon is an attachment site for several muscle groups including the flexor carpi ulnaris and anconeus, the major muscle attachment is that of the triceps brachii muscle
Identifier: MP:0030856
Synonyms: abnormal elbow bony tip morphology; abnormal olecranon process of ulna morphology
Parent terms: is a abnormal ulna morphology
Child terms with annotated genes: absent olecranon (1); small olecranon (1)
